# Human adenovirus 61 pIVa2

Organism: Homo sapiens
Source: Enrichr library Virus-Host PPI P-HIPSTer 2020
Set type: human proteins that interact, or are predicted to interact, with a virus or viral protein
Resource: http://phipster.org/

Genes (60):
ABCA10 ABCA12 ABCA3 ABCA6 ABCA7 ABCA8 ABCA9 ABCB1 ABCB10 ABCB11 ABCB4 ABCB5 ABCC1 ABCC10 ABCC11 ABCC12 ABCC3 ABCC5 ABCC6 ABCC8 ABCC9 ABCE1 ABCG4 ABCG8 ATM
BRCA1 CDK2 CFTR CHTF18 CSNK2A1 DHX15 ESR1 EZR FN1 GRB2 GSK3B MSN OPA1 RAD23B SFN SQSTM1 SRC STAT1 STAT3 SUMO2 TAP1 TAP2 TERF1 TERF2 TK1
TRIB3 UBC UBD VCP YWHAB YWHAE YWHAG YWHAH YWHAQ YWHAZ
